Organism: Aspergillus nidulans FGSC A4
Source: Gene Ontology annotations
Aspect: cellular component
Evidence codes: IBA biological aspect of ancestor; IEA electronic annotation

Genes annotated directly (5):
- ANIA_01207: part of, IBA; IEA
- ANIA_01435: part of, IEA
- ANIA_05892: part of, IBA
- ANIA_07723: part of, IBA; IEA
- ANIA_10072: part of, IBA

GO term: nuclear origin of replication recognition complex
A multisubunit complex that is located at the replication origins of a chromosome in the nucleus.
Identifier: GO:0005664
Synonyms: eukaryotic ORC; nuclear ORC
Parent terms: is a origin recognition complex; is a nuclear protein-containing complex; part of nuclear chromosome
